SCF ubiquitin ligase complex (GO:0019005)
Caenorhabditis elegans, WormEnrichr library GO Cellular Component GeneRIF Predicted zscore

Set type: genes predicted for the term from their co-expression with genes already linked to it

Genes (200):
H04D03.2, brf-1, pole-1, gon-14, act-2, nasp-2, larp-5, sqv-5, edc-3, wdr-5.3, puf-6, mex-1, ekl-5, glp-1, sun-1, F11A10.5, usp28, rbr-2, pig-1, zyg-11, mex-6, hrde-1, dagl-2, tim-1, lag-1,
pqe-1, cpg-1, mbk-2, puf-5, usip-1, pos-1, plk-1, cfp-1, ced-4, bltp-2, pup-2, npp-7, F26F2.7, Y48G1C.8, oma-2, crml-1, ZC53.1, Y50D4C.6, C04B4.2, zif-1, F46B6.5, lex-1, ptr-2, egg-3, spn-4,
unc-71, ZK524.4, patr-1, oops-1, Y119C1A.1, wago-1, scc-1, pold-1, ima-2, nos-1, lotr-1, xpo-1, zer-1, trcs-1, npp-8, trcs-2, ptc-1, mcm-2, him-1, apx-1, gls-1, dnj-5, meg-2, mtm-6, gldr-2,
F31F6.2, gex-3, him-17, icp-1, gon-4, mask-1, age-1, ztf-8, ulp-2, meg-1, meg-3, zyg-9, srgp-1, rga-3, orc-1, noca-1, deps-1, npp-3, meg-4, hxk-1, T11G6.5, npp-10, daf-18, rcor-1, kin-4,
gldi-3, picc-1, sup-17, mes-4, gsox-1, C50F2.2, wee-1.3, cpna-3, vab-1, ikke-1, mcm-7, usp-46, F48A11.4, lat-1, gld-3, maco-1, uba-1, par-3, cyb-2.2, tlk-1, cbd-1, air-1, nmy-2, tbp-1, ifet-1,
R05H10.3, cyb-2.1, supr-1, imb-2, dscc-1, jmjd-2, F23D12.2, gras-1, mre-11, hmp-2, mex-5, W06B4.1, let-711, ZK688.5, apr-1, mtm-3, drsh-1, K09E3.7, pgap-1, sumv-1, zen-4, hop-1, F02E8.4, C49F5.6, F41G3.6,
orc-4, puf-7, fbxa-170, tbc-2, unc-40, ergo-1, C41D11.3, vps-39, aka-1, F14H3.5, samp-1, F26G1.1, T09B9.1, sin-3, C50B6.3, R04D3.3, cdc-25.1, ccr-4, ztf-20, sur-2, gld-4, marc-3, mes-1, ced-9, hsr-9,
csb-1, kin-18, mip-2, ced-3, C32D5.10, isw-1, C50E3.5, pak-2, npp-14, fsn-1, tbx-36, lin-36, chin-1, znf-236, F18A1.7, B0511.12, gla-3, rict-1, ufd-3, tsp-12, drp-1, tcab-1, ani-1, tbc-20, ing-3
